# spermatogenic failure 73

Organism: Mus musculus
Source: Alliance of Genome Resources disease annotations
Evidence codes: IEA electronic annotation

A spermatogenic failure characterized by nonobstructive azoospermia due to meiotic arrest that has material basis in homozygous or compound heterozygous mutation in the MOV10L1 gene on chromosome 22q13.33.

Associated genes (1):
- Mov10l1 (Mov10 like RISC complex RNA helicase 1): implicated via orthology, IEA based on MOV10L1 (Hsa)

Identifier: DOID:0070572
Synonyms: SPGF73
Parent terms: is a autosomal recessive disease; is a spermatogenic failure
